Organism: Homo sapiens
Source: GenCC gene-disease validity submissions

Genes (1):
- GFI1 (growth factor independent 1 transcriptional repressor): moderate (autosomal dominant, Illumina) PMID:11810106 PMID:12530980

Disease: severe congenital neutropenia
Identifier: MONDO:0018542
